DGIdb Drug Targets 2026
Organism: Homo sapiens
Source: Harmonizome
Sets of proteins targeted by drugs by data aggregation

## ENDOSTATIN
Genes: VEGFB, PRLR, VEGFC, VEGFA

## COMPOUND 37 [PMID: 24418773]
Genes: PROC

## SERICETIN DIACETATE
Genes: CYP3A4

## PIMAVANSERIN
Genes: HTR2A

## COMPOUND 4D [PMID: 25489658]
Genes: KLK5, KLK14, KLK7, ST14

## COMPOUND 11C [PMID: 17929793]
Genes: GRM1

## ANHYDROUS ZINC ACETATE
Genes: SLC30A8

## SUPROFEN METHYL ESTER
Genes: HPGD

## ERYTHROPOIESIS-STIMULATING AGENT
Genes: EPOR

## TUG-2304
Genes: FFAR2

## COMPOUND 15A [PMID: 36642961]
Genes: NSD1, EZH2, NSD2

## 6-FLUOROMEVALONATE PYROPHOSPHATE
Genes: MVD

## ASULACRINE ISETHIONATE
Genes: MPO

## FENBENDAZOLE
Genes: GLP1R, IDH1, GMNN, CYP1A2

## GNE-7915
Genes: TTK, LRRK2

## CP55,667
Genes: GPR55

## SSR-103800
Genes: SLC6A9

## CHLORPHENIRAMINE POLISTIREX
Genes: HRH1

## BMS-698769
Genes: MET

## MLN-3897
Genes: CCR1, CCR5

## CLEBOPRIDE MALEATE
Genes: CYP3A4

## PENTAFLUORO-TRITYL CLOTRIMAZOLE ANALOGUE 29A
Genes: TRPM3

## MK-6884
Genes: CHRM4

## EVT-101
Genes: GRIN2B, GRIN1

## INDIUM CHLORIDE
Genes: TDP1, POLI, NFE2L2

## GPI-0100
Genes: MUC2

## NOCICEPTIN/ORPHANIN FQ
Genes: OPRL1, OPN4

## ANTI-HUMAN GITR MONOCLONAL ANTIBODY TRX518
Genes: TNFRSF18

## BMS-986331
Genes: FPR2

## HYDROFLUMETHIAZIDE
Genes: SLC12A1, SLC12A3, KDM4E

